Organism: Rattus norvegicus
Source: miEAA, GO Annotations indirect mature

microRNAs (1):
- rno-miR-132-3p

microRNA set: histone methylation (GO:0016571)
